Transcription factor: ZNF92 (zinc finger protein 92)
Species: Homo sapiens
Database: ChEA3 tissue library, cervix
Content: genes co-expressed with the factor in samples of this tissue

Co-expressed genes (300):
TOPORS SPRED1 NAA30 EXOC5 CASP3 QKI TRAPPC6B CGGBP1 SCYL2 FOXN2 PSMC6 KIF3A CHMP2B ZNF518B SOCS4 ZNF443 RNF38 SH3YL1 MTMR6 ARL6 RBBP9 AP1AR PI4K2B MSANTD3 UBA6
CPNE3 SP3 C18orf54 TFPI2 B3GNT2 ALKBH8 ELOVL4 DCUN1D1 MBOAT2 CUL2 RBBP8 COPS8 RLIG1 NAA50 TAF1A MAGEE1 ABHD13 ZNF730 CDC73 REEP3 FAM3C OSBPL8 NUP54 RAG1 LYSMD3
ARL4C TBX18 MOB3B VEZT IMPACT MRPL50 LYPLA1 PTBP3 ATG5 ARFIP1 CAMK2N1 B3GNT5 RBM46 SGMS2 HYCC1 SYPL1 SLC26A7 INSYN2B EVA1A BCAP29 MANEA STEAP1 PLEKHF2 TRNP1 SCFD1
SRP54 MARCHF7 ZNF189 FBXL21P RAB22A RPL7AP28 SPIN1 PAFAH1B2 TRUB1 ZNF878 MICU2 TAF1B FGF5 NEDD1 POLR3F PIK3CA C1GALT1 LIG4 UAP1 PRNP BEX1 KATNAL1 MATN3 ZUP1 PCNP
INHBA PPM1A TBC1D23 AP5M1 MREG CDK17 STEAP1B ANXA1 MAP4K4 ITCH CDC37L1 LDAH SCOC DCBLD2 ACTR10 ZNF624 FAM3C2P EFR3A KPNA3 ZNF654 PITPNB WIF1 ABI1 DCK ZNF658B
STK17A PCDHAC1 GALNT3 FEM1B DENR XRN2 TMX3 YTHDC1 NTM GPR180 CALM2 GNAQ VEGFC BNIP3P17 RP11-478C6.6 CYGB ACTR3 CD2AP RPSAP52 CDC42 ZNF354C RP11-3J10.7 MAP4K3 USP12 SPCS3
TEX30 BNC1 TMEM255B AZIN1 SERTAD4 HMGB1 TRAM1L1 ATP13A3 C4orf46 BEX2 MMP1 PPP1R14C ARHGAP29 ZBED2 PTHLH EIF5A2 RAB38 LAMC2 ZNF670 NAA20 WDFY1 RGS20 RSPO4 C6orf62 NEK11
ZNF879 UGCG PPP1CB SQOR STRN3 RBM11 COL22A1 RPS26P4 FLRT3 PCDHA11 PALM2AKAP2 CETN3 IFT74 ARB2BP EMB APCDD1L KIF5B PFN2 LAMA3 ADGRF4 RASA1 CCDC8 CYP2J2 RP11-402P6.12 ANTXR2
ABCA11P SLC66A1LP CTD-2623N2.3 SEC24B SELENOT G2E3 AP3S1 ELAVL2 KCNQ5 PCNPP3 RAB18 ZNF732 GABRA5 ZFP28 IFIT5 HSPE1P3 OR2W3 HSPA13 ARPP19 PDCD1LG2 CDHR1 ALCAM ARL1 PRIMPOL SLFN5
C14orf39 RP11-761N21.2 ZNF658 ASAP2 LNX2 CAV1 SERPINB7 RP11-140L24.4 HMGA2 VSTM2L ARSJ QRFPR RMI1 SLC26A2 PAPOLA SSR3 TGDS ITGB6 NCKAP1 ACTBL2 INPP4B GJB2 THAP12 NET1 CAPZA1
RWDD4 CTSV GPR87 PNLIPRP3 TWSG1 RIPPLY2 UBE2D3 ADH5 B3GALNT1 SH3GLB1 CAMSAP2 SLC44A1 PAK2 TRPC1 EFNB2 STYX ANKRD50 PPP4R4 ESM1 PLPPR5 ELK3 TRMT10A CAV2 CGB8 RADX
SMIM30 PTPN12 CYP24A1 CDH3 STAM2 MAJIN CAAP1 SUGCT CRNKL1 TMEM87B FAR1 FASTKD2 RAP2A ENOPH1 JRKL MSANTD4 ZNF287 AC087762.1 ZNF542P SERPINB2 ALDH1A3 GPR19 ARL5B CUL5 CDK15
